# RNASET2-deficient cystic leukoencephalopathy

Organism: Mus musculus
Source: Alliance of Genome Resources disease annotations
Evidence codes: IEA electronic annotation

A leukodystrophy that is characterized by non-progressive leukoencephalopathy, bilateral cysts in the anterior part of the temporal lobe, cerebral white matter anomalies and severe psychomotor impairment.

Associated genes (2):
- Rnaset2a (ribonuclease T2A): implicated via orthology, IEA based on RNASET2 (Hsa), rnaset2 (Dre)
- Rnaset2b (ribonuclease T2B): implicated via orthology, IEA based on RNASET2 (Hsa), rnaset2 (Dre)

Identifier: DOID:0081007
Synonyms: Cystic Leukoencephalopathy; Cystic Leukoencephalopathy without Megalencephaly; infantile-onset RNASET2 deficient cystic leukoencephalopathy; LEUKOENCEPHALOPATHY, CYSTIC, WITHOUT MEGALENCEPHALY; RNASET2-RELATED CONDITION
Parent terms: is a autosomal recessive disease; is a leukodystrophy; is a Leukoencephalopathies; is a Cysts
